cataract 43
Rattus norvegicus, Rat Genome Database disease ontology annotations

A cataract that has material basis in heterozygous mutation in the UNC45B gene on chromosome 17q12.

Identifier: DOID:0110259
Synonyms: CTRCT43
Parent terms: is a autosomal dominant disease; is a cataract
Evidence codes: ISO sequence orthology

Genes annotated directly (1):
- Unc45b (unc-45 myosin chaperone B): ISO from OMIM; ISO from ClinVar PMID:25741868
